# apoptotic cell clearance (GO:0043277)

Organism: Caenorhabditis elegans
Source: WormEnrichr library GO Biological Process 2018
Set type: genes annotated to a Gene Ontology biological process

Genes (35):
klf-1 psr-1 unc-73 mom-5 crn-2 ced-8 ced-6 ccz-1 ced-7 ced-5 unc-51 dyn-1 lst-4 gsk-3 rab-5 nex-1 sand-1 ced-2 Y71H2AM.12 bec-1 ced-1 snx-1 snx-6 ced-12 cmd-1
ttr-52 piki-1 ced-10 vps-34 lis-1 apr-1 mig-2 crn-3 unc-108 atg-18
